microRNA set: Fermt2
Species: Mus musculus
Database: miEAA, miRTarBase mature

microRNAs (6):
- mmu-miR-224-5p
- mmu-miR-125b-2-3p
- mmu-miR-1298-5p
- mmu-miR-301b-3p
- mmu-miR-297a-5p
- mmu-miR-15a-5p
